TTPAL (Homo sapiens): relations recorded in curated interaction databases

TTPAL interacts with ADGRG2 (HPRD) [PMID 15174051]; ADRA1B (HPRD) [PMID 15174051]; AGA (HPRD) [PMID 15174051]; AHSG (HPRD) [PMID 15174051]; ALB (IntAct/BioGRID/HPRD) [PMID 15174051]; AMPD3 (HPRD) [PMID 15174051]; AP1M1 (HPRD) [PMID 15174051]; AP4E1 (HPRD) [PMID 15174051]; APOA1 (HPRD) [PMID 15174051]; APOA2 (HPRD) [PMID 15174051]; APOA4 (HPRD) [PMID 15174051]; APOC1 (HPRD) [PMID 15174051]; APOC2 (HPRD) [PMID 15174051]; APOC3 (HPRD) [PMID 15174051]; APOE (HPRD) [PMID 15174051]; ATM (HPRD) [PMID 15174051]; BBC3 (HPRD) [PMID 15174051]; C19orf38 (BioGRID) [PMID 33961781]; CABLES1 (HPRD) [PMID 15174051]; CAMTA1 (HPRD) [PMID 15174051]; CDC45 (HPRD) [PMID 15174051]; CDCP1 (HPRD) [PMID 15174051]; CEP44 (HPRD) [PMID 15174051]; CFB (HPRD) [PMID 15174051]; CFD (HPRD) [PMID 15174051].
TTPAL interacts with CFH (HPRD) [PMID 15174051]; CHKB (HPRD) [PMID 15174051]; CLCA2 (HPRD) [PMID 15174051]; CNOT1 (HPRD) [PMID 15174051]; CRB1 (HPRD) [PMID 15174051]; CROT (HPRD) [PMID 15174051]; CST3 (HPRD) [PMID 15174051]; CTSL (HPRD) [PMID 15174051]; DCD (HPRD) [PMID 15174051]; DERL1 (HPRD) [PMID 15174051]; DGKG (HPRD) [PMID 15174051]; DICER1 (HPRD) [PMID 15174051]; DMD (HPRD) [PMID 15174051]; DNAJC5 (BioGRID) [PMID 33961781]; ELAVL1 (BioGRID) [PMID 19322201]; F2 (HPRD) [PMID 15174051]; F7 (HPRD) [PMID 15174051]; FGA (HPRD) [PMID 15174051]; FN1 (HPRD) [PMID 15174051]; GABBR1 (HPRD) [PMID 15174051]; GARIN5B (HPRD) [PMID 15174051]; GCN1 (HPRD) [PMID 15174051]; GFAP (HPRD) [PMID 15174051]; GJC2 (HPRD) [PMID 15174051]; GRAP2 (HPRD) [PMID 15174051].
TTPAL interacts with GSN (HPRD) [PMID 15174051]; HP (HPRD) [PMID 15174051]; HPX (HPRD) [PMID 15174051]; IGDCC4 (HPRD) [PMID 15174051]; IGHG1 (HPRD) [PMID 15174051]; IGKC (HPRD) [PMID 15174051]; ITGA2 (HPRD) [PMID 15174051]; ITGB5 (HPRD) [PMID 15174051]; ITIH1 (HPRD) [PMID 15174051]; JARID2 (HPRD) [PMID 15174051]; KCNMA1 (HPRD) [PMID 15174051]; KLK3 (HPRD) [PMID 15174051]; KRT1 (HPRD) [PMID 15174051]; KRT10 (HPRD) [PMID 15174051]; KRT13 (HPRD) [PMID 15174051]; KRT14 (HPRD) [PMID 15174051]; KRT16 (HPRD) [PMID 15174051]; KRT5 (HPRD) [PMID 15174051]; KRT6A (HPRD) [PMID 15174051]; KRT6B (HPRD) [PMID 15174051]; KRT9 (HPRD) [PMID 15174051]; LAT (HPRD) [PMID 15174051]; LDB3 (HPRD) [PMID 15174051]; MAPKAPK2 (BioGRID) [PMID 33961781]; MIA2 (HPRD) [PMID 15174051].
TTPAL interacts with MYL4 (HPRD) [PMID 15174051]; NCOA3 (HPRD) [PMID 15174051]; NHLRC3 (BioGRID) [PMID 33961781]; NLRC4 (HPRD) [PMID 15174051]; NPHS1 (HPRD) [PMID 15174051]; OBSL1 (HPRD) [PMID 15174051]; OR2T6 (HPRD) [PMID 15174051]; OR3A2 (HPRD) [PMID 15174051]; OR8D2 (HPRD) [PMID 15174051]; PALB2 (HPRD) [PMID 15174051]; PCDH1 (HPRD) [PMID 15174051]; PCED1B (HPRD) [PMID 15174051]; PDE4B (HPRD) [PMID 15174051]; PDZRN4 (HPRD) [PMID 15174051]; PEG3 (HPRD) [PMID 15174051]; PF4V1 (HPRD) [PMID 15174051]; PLA2G4F (HPRD) [PMID 15174051]; PLA2G5 (BioGRID) [PMID 33961781]; PLAG1 (HPRD) [PMID 15174051]; POU6F2 (HPRD) [PMID 15174051]; PPBP (HPRD) [PMID 15174051]; PRG4 (HPRD) [PMID 15174051]; PRSS3 (HPRD) [PMID 15174051]; PTPN9 (BioGRID) [PMID 33961781]; QTRT2 (HPRD) [PMID 15174051].
TTPAL interacts with RANBP2 (HPRD) [PMID 15174051]; RANBP3 (HPRD) [PMID 15174051]; RESF1 (HPRD) [PMID 15174051]; RHOA (BioGRID) [PMID 33961781]; RLF (HPRD) [PMID 15174051]; RYR2 (HPRD) [PMID 15174051]; SACS (HPRD) [PMID 15174051]; SCAF1 (HPRD) [PMID 15174051]; SCN5A (HPRD) [PMID 15174051]; SEC61B (HPRD) [PMID 15174051]; SEMA6C (HPRD) [PMID 15174051]; SERPING1 (HPRD) [PMID 15174051]; SETX (HPRD) [PMID 15174051]; SGO2 (HPRD) [PMID 15174051]; SH3BP5 (HPRD) [PMID 15174051]; SLA2 (HPRD) [PMID 15174051]; SLC1A5 (HPRD) [PMID 15174051]; SLC25A13 (HPRD) [PMID 15174051]; SLC9A8 (HPRD) [PMID 15174051]; SORBS3 (HPRD) [PMID 15174051]; SPAST (HPRD) [PMID 15174051]; SPATA31A7 (HPRD) [PMID 15174051]; ST13 (HPRD) [PMID 15174051]; TGFBR1 (BIND/HPRD) [PMID 15761153]; THRAP3 (HPRD) [PMID 15174051].
TTPAL interacts with TIAM1 (HPRD) [PMID 15174051]; TLN2 (HPRD) [PMID 15174051]; TMEM115 (HPRD) [PMID 15174051]; TRAPPC11 (HPRD) [PMID 15174051]; TSC22D1 (HPRD) [PMID 15174051]; TTN (HPRD) [PMID 15174051]; TTR (HPRD) [PMID 15174051]; VIRMA (BioGRID) [PMID 29507755]; ZNF232 (HPRD) [PMID 15174051]; ZNF292 (HPRD) [PMID 15174051].